Organism: Mus musculus
Source: Alliance of Genome Resources curated wild-type expression
Aspect: anatomical structure

Genes expressed here (130):
- 2310065F04Rik (RIKEN cDNA 2310065F04 gene): (TS28, RT-PCR) PMID:32960481
- Acta1 (actin alpha 1, skeletal muscle): (TS28, western) PMID:16124007
- Aldh1a1 (aldehyde dehydrogenase family 1, subfamily A1): (TS28, RT-PCR) PMID:27597886
- Aldoa (aldolase A, fructose-bisphosphate): (TS28, RNA in situ) PMID:1728594; (TS28, RT-PCR) PMID:27597886
- Ankk1 (ankyrin repeat and kinase domain containing 1): (TS28, immunohistochemistry) PMID:29758057
- Ankrd2 (ankyrin repeat domain 2): (TS28, RT-PCR) PMID:10873377
- Ano1 (anoctamin 1, calcium activated chloride channel): (TS28, immunohistochemistry) PMID:36388955; (TS28, RT-PCR) PMID:36388955; 1 more
- Arglu1 (arginine and glutamate rich 1): (TS28, RT-PCR) PMID:30698747
- Atp2a1 (ATPase, Ca++ transporting, cardiac muscle, fast twitch 1): (TS28, RT-PCR) PMID:27597886; (TS28, RT-PCR) PMID:25640239
- Atp2a2 (ATPase, Ca++ transporting, cardiac muscle, slow twitch 2): (TS28, RT-PCR) PMID:27597886; (TS28, RT-PCR) PMID:25640239
- Atp5f1a (ATP synthase F1 subunit alpha): (TS28, western) PMID:27597886
- Bc1 (brain cytoplasmic RNA 1): (TS28, northern) PMID:8904788
- Camk2b (calcium/calmodulin-dependent protein kinase II, beta): (TS28, immunohistochemistry) PMID:29719249
- Camk2g (calcium/calmodulin-dependent protein kinase II gamma): (TS28, immunohistochemistry) PMID:29719249
- Chrna1 (cholinergic receptor nicotinic alpha 1 subunit): (TS28, northern) PMID:8904788
- Chrng (cholinergic receptor, nicotinic, gamma polypeptide): (TS28, RT-PCR) PMID:27597886
- Cidea (cell death-inducing DNA fragmentation factor, alpha subunit-like effector A): (TS28, RT-PCR) PMID:27597886
- Ckb (creatine kinase, brain): (TS26, RT-PCR) PMID:10417818; (TS28, RT-PCR) PMID:10417818
- Ckm (creatine kinase, muscle): (TS26, RT-PCR) PMID:10417818; (TS28, RT-PCR) PMID:10417818
- Cox4i1 (cytochrome c oxidase subunit 4I1): (TS28, RT-PCR) PMID:22351927; (TS28, western) PMID:27597886
- Cox4i2 (cytochrome c oxidase subunit 4I2): (TS28, RT-PCR) PMID:22351927
- Cox5a (cytochrome c oxidase subunit 5A): (TS28, RT-PCR) PMID:22351927
- Ddit4l (DNA-damage-inducible transcript 4-like): (TS28, RT-PCR) PMID:27597886
- Deptor (DEP domain containing MTOR-interacting protein): (TS28, RT-PCR) PMID:27597886
- Dmd (dystrophin, muscular dystrophy): (TS28, immunohistochemistry) PMID:27597886; (TS28, immunohistochemistry) PMID:29719249; 1 more
- Egr3 (early growth response 3): (TS25, immunohistochemistry) PMID:12741988
- Eno1 (enolase 1, alpha non-neuron): (TS28, RNA in situ) PMID:1525038
- Eno3 (enolase 3, beta muscle): (TS28, RNA in situ) PMID:1525038; (TS28, immunohistochemistry) PMID:1525038; 1 more
- Esr1 (estrogen receptor 1 (alpha)): (TS28, RT-PCR) PMID:27597886
- Fgfrl1 (fibroblast growth factor receptor-like 1): (TS26, RT-PCR) PMID:25172430
- Golga2 (golgin A2): (TS28, immunohistochemistry) PMID:25208654
- Gys1 (glycogen synthase 1, muscle): (TS28, western) PMID:27597886
- Hdac4 (histone deacetylase 4): (TS28, RT-PCR) PMID:27597886
- Hif1a (hypoxia inducible factor 1, alpha subunit): (TS28, RT-PCR) PMID:27597886
- Hk2 (hexokinase 2): (TS28, western) PMID:27597886
- Igf1r (insulin-like growth factor I receptor): (TS28, western) PMID:12101187
- Ldha (lactate dehydrogenase A): (TS28, RT-PCR) PMID:27597886
- Lmna (lamin A): (TS28, immunohistochemistry) PMID:29719249
- Lmnb1 (lamin B1): (TS28, western) PMID:27597886
- Map1lc3b (microtubule-associated protein 1 light chain 3 beta): (TS28, immunohistochemistry) PMID:29719249
- Mb (myoglobin): (TS28, RT-PCR) PMID:21071677
- Mettl21c (methyltransferase 21C, AARS1 lysine): (TS28, knock-in reporter) PMID:29719249; (TS28, western) PMID:29719249
- Mir1a-1 (microRNA 1a-1): (TS28, RT-PCR) PMID:25530839; (TS28, northern) PMID:25530839
- Mir206 (microRNA 206): (TS28, RT-PCR) PMID:25530839; (TS28, northern) PMID:25530839
- Mir208b (microRNA 208b): (TS28, northern) PMID:19922871
- Mir30a (microRNA 30a): (TS28, RT-PCR) PMID:25689854
- Mir30b (microRNA 30b): (TS28, RT-PCR) PMID:25689854
- Mir30c-1 (microRNA 30c-1): (TS28, RT-PCR) PMID:25689854
- Mir30c-2 (microRNA 30c-2): (TS28, RT-PCR) PMID:25689854
- Mir486 (microRNA 486): (TS28, northern) PMID:20142475
- Mir499 (microRNA 499): (TS28, northern) PMID:20154144; (TS28, northern) PMID:19922871
- Mrln (myoregulin): (TS28, RT-PCR) PMID:25640239
- Mybpc1 (myosin binding protein C, slow-type): (TS28, northern) PMID:10024132
- Mybpc2 (myosin binding protein C, fast-type): (TS28, northern) PMID:10024132
- Myh1 (myosin, heavy polypeptide 1, skeletal muscle, adult): (TS28, immunohistochemistry) PMID:28153048; (TS28, immunohistochemistry) PMID:31960486; 6 more
- Myh2 (myosin, heavy polypeptide 2, skeletal muscle, adult): (TS28, immunohistochemistry) PMID:27597886; (TS28, immunohistochemistry) PMID:29719249; 11 more
- Myh3 (myosin, heavy polypeptide 3, skeletal muscle, embryonic): (TS26, RT-PCR) PMID:25172430; (TS28, immunohistochemistry) PMID:27597886
- Myh4 (myosin, heavy polypeptide 4, skeletal muscle): (TS28, RT-PCR) PMID:12547197; (TS28, RT-PCR) PMID:19922871; 6 more
- Myh7 (myosin, heavy polypeptide 7, cardiac muscle, beta): (TS28, RT-PCR) PMID:27597886; (TS28, RT-PCR) PMID:22351927; 19 more
- Myh7b (myosin, heavy chain 7B, cardiac muscle, beta): (TS28, RT-PCR) PMID:19948655; (TS28, RT-PCR) PMID:20154144; 1 more
- Myh8 (myosin, heavy polypeptide 8, skeletal muscle, perinatal): (TS28, immunohistochemistry) PMID:25179606; (TS26, RT-PCR) PMID:25172430
- Myl1 (myosin, light polypeptide 1): (TS26, RT-PCR) PMID:25172430; (TS28, RNase protection) PMID:8754853
- Myl2 (myosin, light polypeptide 2, regulatory, cardiac, slow): (TS27, knock-in reporter) PMID:30307112; (TS28, knock-in reporter) PMID:30307112; 1 more
- Myl3 (myosin, light polypeptide 3): (TS28, RNA in situ) PMID:1525038; (TS26, RT-PCR) PMID:25172430
- Mylpf (myosin light chain, phosphorylatable, fast skeletal muscle): (TS26, RT-PCR) PMID:25172430
- Myo18b (myosin XVIIIb): (TS28, RT-PCR) PMID:12547197
- Myom1 (myomesin 1): (TS28, immunohistochemistry) PMID:18177667; (TS28, immunohistochemistry) PMID:18310078; 1 more
- Myom2 (myomesin 2): (TS28, immunohistochemistry) PMID:18177667; (TS28, RT-PCR) PMID:18177667
- Myom3 (myomesin family, member 3): (TS28, RT-PCR) PMID:18177667; (TS28, western) PMID:18177667; 1 more
- Myoz2 (myozenin 2): (TS28, western) PMID:11114196; (TS28, RNA in situ) PMID:11114196
- Naca (nascent polypeptide-associated complex alpha polypeptide): (TS28, RT-PCR) PMID:21071677
- Ndufa9 (NADH:ubiquinone oxidoreductase subunit A9): (TS28, western) PMID:27597886
- Nefm (neurofilament, medium polypeptide): (TS26, immunohistochemistry) PMID:25176044
- Nfatc1 (nuclear factor of activated T cells, cytoplasmic, calcineurin dependent 1): (TS28, RT-PCR) PMID:27597886
- Nr3c1 (nuclear receptor subfamily 3, group C, member 1): (TS28, RT-PCR) PMID:30698747
- Nuak1 (NUAK family, SNF1-like kinase, 1): (TS28, RT-PCR) PMID:27597886
- Panx1 (pannexin 1): (TS28, RT-PCR) PMID:29744875; (TS28, western) PMID:29744875; 1 more
- Panx3 (pannexin 3): (TS28, RT-PCR) PMID:29744875; (TS28, western) PMID:29744875
- Pappa (pregnancy-associated plasma protein A): (TS28, RT-PCR) PMID:21586553
- Pdk3 (pyruvate dehydrogenase kinase, isoenzyme 3): (TS28, RT-PCR) PMID:27597886
- Pfkfb1 (6-phosphofructo-2-kinase/fructose-2,6-biphosphatase 1): (TS28, RT-PCR) PMID:27597886
- Plpp7 (phospholipid phosphatase 7 (inactive)): (TS28, RT-PCR) PMID:33514739; (TS28, western) PMID:33514739
- Popdc1 (popeye domain cAMP effector 1): (TS28, northern) PMID:10882522
- Popdc2 (popeye domain containing 2): (TS28, RT-PCR) PMID:18189275; (TS28, northern) PMID:10882522
- Popdc3 (popeye domain containing 3): (TS28, northern) PMID:10882522
- Ppard (peroxisome proliferator activator receptor delta): (TS28, RT-PCR) PMID:27597886
- Ppargc1a (peroxisome proliferative activated receptor, gamma, coactivator 1 alpha): (TS28, RT-PCR) PMID:27597886
- Prox1 (prospero homeobox 1): (TS28, RT-PCR) PMID:27597886
- Ptgr1 (prostaglandin reductase 1): (TS28, RT-PCR) PMID:27597886
- Pvalb (parvalbumin): (TS28, RT-PCR) PMID:27597886
- Rcan1 (regulator of calcineurin 1): (TS28, knock-in reporter) PMID:12515860
- Rock1 (Rho-associated coiled-coil containing protein kinase 1): (TS28, RT-PCR) PMID:17606625; (TS28, northern) PMID:17606625
- Rock2 (Rho-associated coiled-coil containing protein kinase 2): (TS28, RT-PCR) PMID:17606625; (TS28, northern) PMID:17606625
- Rps9 (ribosomal protein S9): (TS26, RT-PCR) PMID:25172430
- Rspo3 (R-spondin 3): (TS28, RT-PCR) PMID:27597886
- Ryr1 (ryanodine receptor 1, skeletal muscle): (TS28, western) PMID:9384575
- Ryr3 (ryanodine receptor 3): (TS28, western) PMID:9384575; (TS28, RT-PCR) PMID:27597886
- Six1 (sine oculis-related homeobox 1): (TS28, western) PMID:27597886; (TS28, immunohistochemistry) PMID:27597886; 1 more
- Slc2a4 (solute carrier family 2 (facilitated glucose transporter), member 4): (TS28, western) PMID:27597886
- Sln (sarcolipin): (TS28, RNA in situ) PMID:22411552; (TS28, RT-PCR) PMID:27597886; 1 more
- Smtnl1 (smoothelin-like 1): (TS28, western) PMID:18310078; (TS28, immunohistochemistry) PMID:18310078
- Sox6 (SRY (sex determining region Y)-box 6): (TS28, RT-PCR) PMID:27597886; (TS28, RT-PCR) PMID:19922871; 2 more
- Sqstm1 (sequestosome 1): (TS28, immunohistochemistry) PMID:27436578; (TS28, western) PMID:29719249
- Stac3 (SH3 and cysteine rich domain 3): (TS28, RT-PCR) PMID:23818578; (TS28, RT-PCR) PMID:23626854
- Sv2a (synaptic vesicle glycoprotein 2a): (TS26, immunohistochemistry) PMID:25176044
- Synpo2l (synaptopodin 2-like): (TS28, immunohistochemistry) PMID:21948713; (TS28, RT-PCR) PMID:21948713
- Tmod1 (tropomodulin 1): (TS28, immunohistochemistry) PMID:20368620; (TS28, western) PMID:20368620
- Tmod3 (tropomodulin 3): (TS28, immunohistochemistry) PMID:20368620; (TS28, western) PMID:20368620
- Tmod4 (tropomodulin 4): (TS28, western) PMID:20368620; (TS28, immunohistochemistry) PMID:20368620
- Tnnc1 (troponin C, cardiac/slow skeletal): (TS28, RT-PCR) PMID:27597886
- Tnnc2 (troponin C2, fast): (TS28, RT-PCR) PMID:27597886
- Tnni1 (troponin I, skeletal, slow 1): (TS28, RT-PCR) PMID:27597886; (TS28, RT-PCR) PMID:19922871
- Tnni2 (troponin I, skeletal, fast 2): (TS28, RT-PCR) PMID:27597886; (TS28, RT-PCR) PMID:19922871
- Tnnt1 (troponin T1, skeletal, slow): (TS28, RT-PCR) PMID:27597886
- Tnnt3 (troponin T3, skeletal, fast): (TS28, RT-PCR) PMID:27597886; (TS28, RT-PCR) PMID:19922871
- Tpm1 (tropomyosin 1, alpha): (TS28, western) PMID:9400381
- Tpm2 (tropomyosin 2, beta): (TS28, western) PMID:9400381
- Trim54 (tripartite motif-containing 54): (TS28, immunohistochemistry) PMID:29719249
- Ttn (titin): (TS28, RT-PCR) PMID:32900999; (TS28, western) PMID:32900999
- Unc45b (unc-45 myosin chaperone B): (TS28, immunohistochemistry) PMID:29719249
- Uqcrc1 (ubiquinol-cytochrome c reductase core protein 1): (TS28, western) PMID:27597886
- Vcp (valosin containing protein): (TS28, western) PMID:29719249; (TS28, immunohistochemistry) PMID:29719249
- Vgll3 (vestigial like family member 3): (TS28, RT-PCR) PMID:19118645
- Vma21 (VMA21 vacuolar H+-ATPase homolog (S. cerevisiae)): (TS28, RT-PCR) PMID:37756622; (TS28, western) PMID:37756622
- Wnt4 (WNT family member 4): (TS26, RT-PCR) PMID:25172430
- Yif1a (Yip1 interacting factor homolog A (S. cerevisiae)): (TS28, RT-PCR) PMID:25208654
- Yif1b (Yip1 interacting factor homolog B (S. cerevisiae)): (TS28, RT-PCR) PMID:25208654
- Yipf5 (Yip1 domain family, member 5): (TS28, RT-PCR) PMID:25208654
- Yipf7 (Yip1 domain family, member 7): (TS28, RT-PCR) PMID:25208654; (TS28, immunohistochemistry) PMID:25208654; 1 more
- Zfp106 (zinc finger protein 106): (TS28, RT-PCR) PMID:27418600

Structure: soleus
Identifier: EMAPA:35786
Parent terms: is a triceps surae muscle
